Disease: combined oxidative phosphorylation deficiency 48
Species: Xenopus tropicalis
Database: Alliance of Genome Resources disease annotations
Description: A combined oxidative phosphorylation deficiency that has material basis in homozygous or compound heterozygous mutation in the NSUN3 gene on chromosome 3q11.2.
Identifier: DOID:0112112
Synonyms: COXPD48; NSUN3-RELATED CONDITION
Parent terms: is a autosomal recessive disease; is a combined oxidative phosphorylation deficiency
Evidence codes: IEA electronic annotation

Associated genes (1):
- nsun3 (NOP2/Sun RNA methyltransferase family member 3): implicated via orthology, IEA based on NSUN3 (Hsa)
